Muscle cells, Embryoid body
Mus musculus, singleCellBase

Subtypes: Smooth muscle cells
Papers: Single cell transcriptome dynamics from pluripotency to FLK1+_esoderm
Tissue: Embryoid body

Markers, PMID 31740535 (37):
- Septin9
- Abracl (ABRA C-terminal like)
- Acta2 (actin alpha 2, smooth muscle, aorta)
- Actb (actin, beta)
- Actc1 (actin, alpha, cardiac muscle 1)
- Actg1 (actin, gamma, cytoplasmic 1)
- Ahnak (AHNAK nucleoprotein)
- Akap12 (A kinase anchor protein 12)
- Amot (angiomotin)
- Anxa2 (annexin A2)
- Appbp2 (amyloid beta precursor protein binding protein 2)
- Aprt (adenine phosphoribosyl transferase)
- Arhgdia (Rho GDP dissociation inhibitor alpha)
- Arl2bp (ADP-ribosylation factor-like 2 binding protein)
- Arl4c (ADP-ribosylation factor-like 4C)
- Arpc5 (actin related protein 2/3 complex, subunit 5)
- Asb4 (ankyrin repeat and SOCS box-containing 4)
- Atg3 (autophagy related 3)
- Bambi (BMP and activin membrane-bound inhibitor)
- Basp1 (brain abundant, membrane attached signal protein 1)
- BC023829
- Bmp4 (bone morphogenetic protein 4)
- Ca4 (carbonic anhydrase 4)
- Cald1 (caldesmon 1)
- Calm2 (calmodulin 2)
- Cap1 (cyclase associated actin cytoskeleton regulatory protein 1)
- Capn2 (calpain 2)
- Capn6 (calpain 6)
- Ccnd1 (cyclin D1)
- Ccnd2 (cyclin D2)
- Cd24a (CD24a antigen)
- Cdc42ep5 (CDC42 effector protein 5)
- Cdk
- Cracd (capping protein inhibiting regulator of actin)
- Mir503hg (Mir503, Mir351, and Mir322 host gene)
- Smim10l2a (small integral membrane protein 10 like 2A)
- Smim48 (small integral membrane protein 48)
